Organism: Homo sapiens
Source: Harmonizome dataset CCLE Cell Line Gene CNV Profiles
Set type: cell line
Association: gene-cell line associations by copy number variation of gene across cell lines
Measurement: copy number variation by microarray

High copy number (15):
PARP4 SPACA5 SPACA5B COL23A1 CIMAP2 MIR4770 VCX3A PUDP RANBP17 FAM238C CNTNAP3B CTSLP2 HSF2BP LINC00114 RBM34

Low copy number (43):
GUSBP11, C22orf15, ZNF70, MMP11, DDTL, CHCHD10, VPREB3, DDT, RGL4, SUSD2, GGT5, CABIN1, TFEB, DERL3, MIF-AS1, SLC2A11, MIF, USP34, GSTT2B, ZNF512, FAM138A, ASAP1, TSPAN13, CYTOR, AFF2,
RPL23AP7, SCAPER, PI4KA, SMARCB1, ARIH1, SLC24A3, SNED1, CADM2, MBD5, CRKL, GALC, KLRC2, LOC284395, GSTT4, PTPRT, MBL2, LINC01194, MIPEPP3

Set: G401
A human cell line derived from a pediatric patient initially classified as Wilm's tumor, reclassified as deriving from a rhabdoid tumor of the kidney (Experimental Factor Ontology, EFO_0002179)
